monoatomic anion transmembrane transporter activity
Canis lupus familiaris, Gene Ontology annotations

Enables the transfer of a negatively charged ion from one side of a membrane to the other.

Identifier: GO:0008509
Synonyms: anion transporter activity
Parent terms: is a monoatomic ion transmembrane transporter activity
Child terms with annotated genes: monoatomic anion channel activity (80); folate:monoatomic anion antiporter activity (1); chloride transmembrane transporter activity (96); iodide transmembrane transporter activity (2); monoatomic anion:monoatomic cation symporter activity (22); bicarbonate:monoatomic anion antiporter activity (13)
Aspect: molecular function
Evidence codes: IEA electronic annotation

Genes annotated directly: enables, IEA (10):
- SLC4A2 (solute carrier family 4 member 2)
- SLC4A5 (solute carrier family 4 member 5)
- SLC4A3 (solute carrier family 4 member 3)
- SLC4A10 (solute carrier family 4 member 10)
- SLC4A1 (solute carrier family 4 member 1)
- SLC26A11 (solute carrier family 26 member 11)
- SLC4A7 (solute carrier family 4 member 7)
- SLC4A9 (solute carrier family 4 member 9)
- SLC4A4 (solute carrier family 4 member 4)
- SLC4A8 (solute carrier family 4 member 8)

Further genes annotated to more specific terms (111):
SLC12A7, GABRD, LRRC8E, SLC26A4, BEST4, CLCN3, ANO7, ANO9, SLC6A3, BEST3, GLRA2, LOC102152873, SLC26A2, SLC25A27, A0A8I3PKJ5, GLRA1, SLC12A3, SLC1A1, ANO8, TMC4, SLC26A8, SLC12A8, VDAC2, CLNS1A, CLCC1,
ANO6, CLCN1, SLC6A6, TTYH1, SLC6A13, BEST2, VDAC3, SLC6A1, GLRB, SLC26A1, MCOLN3, GABRB2, TTYH2, VDAC1, A0A8I3PIM9, GABRQ, SLC18A2, LRRC8D, SLC6A4, GABRA3, ANO5, A0A8I3NY67, SLC1A4, ANO3, CFTR,
SLC18A1, SLC19A1, SLC17A3, BSND, CLCN5, LOC119870527, CLCA4, SLC5A5, GABRB1, A0A8I3NLF3, GABRE, SLC26A9, CLCA2, SLC6A11, A0A8I3RPF5, SLC12A5, SLC12A1, SLC6A8, ANO1, SLC6A2, GABRP, SLC26A5, SLC6A12, SLC12A9, CLCA1,
CLCN4, GLRA3, SLC25A14, SLC6A18, CELSR3, P2RX5, LRRC8A, SLC26A10, SLC12A4, GABRB3, GPR89A, TMEM87A, ANO4, A0A8I3Q383, CLIC3, CLIC4, TTYH3, CLCN2, BEST1, CLIC2, CLIC6, SLC12A2, GABRA2, MCOLN1, CLCN6,
CLCN7, A0A8I3MPJ5, SLC26A7, GLRA4, ANO2, LRRC8B, PANX1, GABRA5, SLC12A6, CLCNK, UCP2
